Organism: Bos taurus
Source: Gene Ontology annotations
Aspect: molecular function
Evidence codes: IEA electronic annotation

Genes annotated directly (1):
- BLMH (bleomycin hydrolase): enables, IEA

GO term: cysteine-type aminopeptidase activity
Catalysis of the hydrolysis of a single N-terminal amino acid residue from a polypeptide chain by a mechanism in which the sulfhydryl group of a cysteine residue at the active center acts as a nucleophile.
Identifier: GO:0070005
Parent terms: is a aminopeptidase activity; is a cysteine-type exopeptidase activity
